# skeletal muscle organ development

Organism: Homo sapiens
Source: Harmonizome dataset GO Biological Process Annotations 2015
Set type: biological process

The progression of a skeletal muscle organ over time from its initial formation to its mature state. A skeletal muscle organ includes the skeletal muscle tissue and its associated connective tissue. (Gene Ontology, GO_0060538)

Genes (11):
LARGE1, CNTFR, ASS1, FGFRL1, BASP1, STRA6, MSC, MNX1, DISP1, TCF21, WT1

Link: http://amigo.geneontology.org/amigo/term/GO:0060538
